Set: regulation of gap junction assembly
Species: Homo sapiens
Database: Harmonizome dataset GO Biological Process Annotations 2023
Description: Any process that modulates the frequency, rate or extent of gap junction assembly. (Gene Ontology, GO_1903596)
Link: http://amigo.geneontology.org/amigo/term/GO_1903596
Set type: biological process
Association: gene-biological process associations from curated gene annotations
Measurement: association by literature curation

Genes (9):
ACE ACE2 AGT APLNR CAV1 CNTNAP2 IL1B IRX3 TBX5
